lipid transport
Xenopus laevis, Gene Ontology annotations

The directed movement of lipids into, out of or within a cell, or between cells, by means of some agent such as a transporter or pore. Lipids are compounds soluble in an organic solvent but not, or sparingly, in an aqueous solvent.

Identifier: GO:0006869
Parent terms: is a transport; part of lipid localization
Child terms with annotated genes: bile acid and bile salt transport (1); fatty acid transport (12); phospholipid transport (31); sterol transport (13); intracellular lipid transport (11); acylglycerol transport (1); lipid translocation (6); ceramide transport (3); intermembrane lipid transfer (7); lipid export from cell (1)
Aspect: biological process
Evidence codes: IEA electronic annotation

Genes annotated directly: acts upstream of or within, IEA (24):
- apoe.S (apolipoprotein E S homeolog)
- esyt1.S (extended synaptotagmin-like protein 1 S homeolog)
- apoa5.L (apolipoprotein A5 L homeolog)
- apoc2.L (apolipoprotein C-II L homeolog)
- apold1.L (apolipoprotein L domain containing 1 L homeolog)
- vtga2.L (vitellogenin A2 L homeolog)
- apold1.S (apolipoprotein L domain containing 1 S homeolog)
- mttp.2.S (microsomal triglyceride transfer protein, gene 2 S homeolog)
- apoa1.L (apolipoprotein A-I L homeolog)
- esyt3.S (extended synaptotagmin protein 3 S homeolog)
- esyt2.L (extended synaptotagmin-like protein 2 L homeolog)
- scp2.L (sterol carrier protein 2 L homeolog)
- vps51.L (VPS51 GARP complex subunit L homeolog)
- apoa5.S (apolipoprotein A5 S homeolog)
- apoa4.S (apolipoprotein A4 S homeolog)
- vtgb1.L (vitellogenin B1 L homeolog)
- osbpl10.L (oxysterol binding protein like 10 L homeolog)
- esyt2.S (extended synaptotagmin-like protein 2 S homeolog)
- apoa1.S (apolipoprotein A-I S homeolog)
- apob.L (apolipoprotein B L homeolog)
- apoa4.L (apolipoprotein A4 L homeolog)
- esyt3.L (extended synaptotagmin protein 3 L homeolog)
- mttp.S (microsomal triglyceride transfer protein, gene 1 S homeolog)
- vtgb1.S (vitellogenin B1 S homeolog)

Further genes annotated to more specific terms (68):
abca1.S abca4.L abca5.L abcb11.2.S abcd3.S abcg1.L arv1.L arv1.S atp10a.L atp10b.L atp11a.L atp11a.S atp11b.L atp11c.L atp11c.S atp8a1.L atp8a1.S atp8b1.S atp8b3.L atp8b4.L atp8b4.S atp9b.L bltp3b.L cert1.L cert1.S
cetp.L cpt2.L cpt2.S cptp.L fabp1.L fabp1.S fzd4.S gltp.L gltp.S gltpd2.L gltpd2.S mfsd2a.L mfsd2a.S mfsd2b.L npc1.L npc1l1.L npc2.L npc2.S pitpna.L pitpna.S pitpnb.2.L pitpnb.L pitpnb.S pitpnc1.L pitpnm2.L
pla2g12a.S pla2g12b.L pla2g12b.S pla2g1b.L pla2g1bl.L pla2g2e.S plekha8.L plscr1.L plscr2.S plscr3.L plscr4.L relch.L relch.S slc5a8.L star.L stard4.L triap1.L triap1.S
